# Microcephaly, Facial Dysmorphism, Renal Agenesis, and Ambiguous Genitalia Syndrome

Organism: Rattus norvegicus
Source: Rat Genome Database disease ontology annotations
Evidence codes: ISO sequence orthology

An autosomal dominant syndrome in which microcephaly, unilateral renal agenesis, ambiguous genitalia, and facial dysmorphisms, including severe micrognathia, are observed in most patients.

Genes annotated directly (1):
- Ctu2 (cytosolic thiouridylase subunit 2): ISO from OMIM; ISO from ClinVar PMID:17576681

Identifier: DOID:9009244
Synonyms: CTU2-RELATED CONDITION; MFRG
Parent terms: is a microcephaly; is a renal agenesis; is a disorder of sexual development; is a Craniofacial Abnormalities
